Disease: Parkinson's disease 17
Species: Xenopus laevis
Database: Alliance of Genome Resources disease annotations
Description: A late-onset Parkinson disease that has material basis in heterozygous mutation in the VPS35 gene on chromosome 16q13.
Identifier: DOID:0060897
Synonyms: autosomal dominant Parkinson disease 17; PARK17; Parkinson disease 17; VPS35-RELATED CONDITION
Parent terms: is a autosomal dominant disease; is a late onset Parkinson's disease
Evidence codes: IEA electronic annotation

Associated genes (2):
- vps35.L (VPS35 retromer complex component L homeolog): implicated via orthology, IEA based on VPS35 (Hsa)
- vps35.S (VPS35 retromer complex component S homeolog): implicated via orthology, IEA based on VPS35 (Hsa)
